Structure: alveolar duct
Species: Mus musculus
Database: Alliance of Genome Resources curated wild-type expression
Identifier: EMAPA:32694
Parent terms: part of alveolar system
Aspect: anatomical structure

Genes expressed here (4):
- Hmgn2 (high mobility group nucleosomal binding domain 2): (TS25, RNA in situ) PMID:9727833
- Sftpa1 (surfactant associated protein A1): (TS26, RNA in situ) PMID:12829717
- Sftpb (surfactant associated protein B): (TS26, RNA in situ) PMID:12829717
- Sftpc (surfactant associated protein C): (TS26, RNA in situ) PMID:12829717
